Organism: Bos taurus
Source: Gene Ontology annotations
Aspect: biological process
Evidence codes: IEA electronic annotation

Genes annotated directly: involved in, IEA (4):
DLL1, GATA6, NFKBIZ, SLC39A7

Further genes annotated to more specific terms (30):
- KRT25 (keratin 25)
- KRT17 (keratin 17)
- APCDD1 (APC down-regulated 1)
- TMEM79 (transmembrane protein 79)
- PNPLA1 (patatin like phospholipase domain containing 1)
- KRT28 (keratin 28)
- KRT27 (keratin 27)
- KDF1 (keratinocyte differentiation factor 1)
- DSC1 (desmocollin 1)
- CYSRT1 (cysteine rich tail 1)
- LSR (lipolysis stimulated lipoprotein receptor)
- IL18 (interleukin 18)
- FA2H (fatty acid 2-hydroxylase)
- KLF4 (KLF transcription factor 4)
- KRT71 (keratin 71)
- SFN (stratifin)
- ALOXE3 (arachidonate lipoxygenase 3)
- DSG1 (desmoglein 1)
- TP63 (tumor protein p63)
- RHBDF2 (rhomboid 5 homolog 2)
- HDAC3 (histone deacetylase 3)
- ALOX12B (arachidonate 12-lipoxygenase, 12R type)
- HDAC1 (histone deacetylase 1)
- TGFB2 (transforming growth factor beta 2)
- CLDN4 (claudin 4)
- WNT10A (Wnt family member 10A)
- ALOX12 (arachidonate 12-lipoxygenase, 12S type)
- CLDN1 (claudin 1)
- INHBA (inhibin subunit beta A)
- ALX4 (ALX homeobox 4)

GO term: skin epidermis development
The process whose specific outcome is the progression of the skin epidermis over time, from its formation to the mature structure.
Identifier: GO:0098773
Parent terms: is a epidermis development; is a epithelium development; part of skin development
Child terms with annotated genes: hair follicle development (13); limb epidermis development (1); establishment of skin barrier (19)
